Organism: Homo sapiens
Source: Enrichr library PFOCR Pathways 2023
Set type: genes read from a pathway figure of a published paper
Resource: https://pfocr.wikipathways.org/

Genes (11):
DEPTOR, EGFR, GRB10, GRB2, IRS1, MLST8, MTOR, RICTOR, TBC1D7, TSC1, TSC2

Set: PMC4802403 F1
Study: PMC4802403
